Organism: Homo sapiens
Source: Harmonizome dataset DisGeNET Gene-Disease Associations
Set type: disease
Association: gene-disease associations curated from genetic association studies
Measurement: genetic association by data aggregation from genome-wide association and other genetic association studies

Genes (53):
- CDH1 (cadherin 1)
- HIC1 (HIC ZBTB transcriptional repressor 1)
- CD9 (CD9 molecule)
- CTNNB1 (catenin beta 1)
- TP53 (tumor protein p53)
- SLC2A3 (solute carrier family 2 member 3)
- PHC1 (polyhomeotic homolog 1)
- SMARCB1 (SWI/SNF related BAF chromatin remodeling complex subunit B1)
- PIK3CB (phosphatidylinositol-4,5-bisphosphate 3-kinase catalytic subunit beta)
- POU5F1 (POU class 5 homeobox 1)
- FOXR2 (forkhead box R2)
- CTCFL (CCCTC-binding factor like)
- TCF3 (transcription factor 3)
- BRCA2 (BRCA2 DNA repair associated)
- MYCN (MYCN proto-oncogene, bHLH transcription factor)
- PIK3CA (phosphatidylinositol-4,5-bisphosphate 3-kinase catalytic subunit alpha)
- PON1 (paraoxonase 1)
- PIK3CD (phosphatidylinositol-4,5-bisphosphate 3-kinase catalytic subunit delta)
- CCNB1 (cyclin B1)
- LIN28A (lin-28 RNA binding posttranscriptional regulator A)
- DICER1 (dicer 1, ribonuclease III)
- CEP57 (centrosomal protein 57)
- SUN2 (Sad1 and UNC84 domain containing 2)
- TPM3 (tropomyosin 3)
- SMARCA4 (SWI/SNF related BAF chromatin remodeling complex subunit ATPase 4)
- NTRK1 (neurotrophic receptor tyrosine kinase 1)
- ALPG (alkaline phosphatase, germ cell)
- TNFRSF8 (TNF receptor superfamily member 8)
- PAK4 (p21 (RAC1) activated kinase 4)
- IGF2 (insulin like growth factor 2)
- NANOG (Nanog homeobox)
- GPC3 (glypican 3)
- ERCC1 (ERCC excision repair 1, endonuclease non-catalytic subunit)
- INSM1 (INSM transcriptional repressor 1)
- GDF3 (growth differentiation factor 3)
- BUB1B (BUB1 mitotic checkpoint serine/threonine kinase B)
- FOXD3 (forkhead box D3)
- STIM1 (stromal interaction molecule 1)
- TRIP13 (thyroid hormone receptor interactor 13)
- DPPA2 (developmental pluripotency associated 2)
- KITLG (KIT ligand)
- ERCC4 (ERCC excision repair 4, endonuclease catalytic subunit)
- MYC (MYC proto-oncogene, bHLH transcription factor)
- PLK4 (polo like kinase 4)
- DMRT1 (doublesex and mab-3 related transcription factor 1)
- SCNN1A (sodium channel epithelial 1 subunit alpha)
- HTN1 (histatin 1)
- BCOR (BCL6 corepressor)
- BCL2 (BCL2 apoptosis regulator)
- DPPA3 (developmental pluripotency associated 3)
- PIK3CG (phosphatidylinositol-4,5-bisphosphate 3-kinase catalytic subunit gamma)
- CDK1 (cyclin dependent kinase 1)
- ATF7IP (activating transcription factor 7 interacting protein)

Set: Embryonal Neoplasm
Link: https://www.disgenet.org/browser/0/1/0/C0027654
